tongue carcinoma
Saccharomyces cerevisiae S288C, Alliance of Genome Resources disease annotations

A tongue cancer that derives from epithelial cells that cover the surface of the tongue.

Identifier: DOID:0080641
Parent terms: is a carcinoma; is a tongue cancer
Evidence codes: IEA electronic annotation

Associated genes (1):
- MAD3 (Mad3p): marker via orthology, IEA based on BUB1B (Hsa)
